Organism: Bos taurus
Source: Gene Ontology annotations
Aspect: biological process
Evidence codes: IEA electronic annotation

Genes annotated directly (2):
- EPHB2 (EPH receptor B2): involved in, IEA
- F2 (coagulation factor II, thrombin): involved in, IEA

Further genes annotated to more specific terms (152):
A0A3Q1MBI9 A0AAA9TJD5 A0AAF6YHR7 A0AAF6ZA83 ADAMTS18 ADM ADRA2A ADRA2B ADRA2C AGR2 ALOX12 ALOX12B ANGPT1 ANGPT2 ANGPT4 ANGPTL1 ANGPTL2 ANGPTL3 ANGPTL4 ANGPTL6 ANGPTL7 ANO1 APOE APOH AQP1
AQP2 AQP4 AVPR2 BLOC1S3 BPIFA1 CD40LG CD9 CEL CFTR CHRM1 CHRM3 CPB2 CSH2 CSN2 CSN3 DRD2 E1B863 EMILIN2 ENPP4 ENTPD1 F10 F11 F12 F13A1 F2R
F2RL1 F2RL2 F2RL3 F3 F5 F7 F8 F9 FBLN1 FERMT3 FGA FGB FGF10 FGG FGL1 FN1 FOXA2 FOXB1 GATA1 GH1 GHRH GP1BA GP5 GP9 HAS2
HGFAC HPSE HRG HTR4 HYAL2 INPP5K INS ITGB3 ITPR3 KCNMA1 KLKB1 KNG1 NEUROG1 NFE2L2 NPR3 NR1H3 OAS2 OPRK1 OXTR P00974 P2RY1 P2RY12 P2RY2 PDGFA PF4
PLAU PLEK PLG PPIA PPP3CA PRDX2 PRICKLE1 PRKCD PRKG1 PRL PROC PROZ PRP1 PRP2 PRP3 PRP4 SCNN1A SCNN1B SCT SERPINA10 SERPINB10 SERPINC1 SERPIND1 SERPINE1 SERPINE2
SERPINF2 SH2B3 SLC4A9 SLC6A4 SRC ST3GAL4 STAT5A STAT5B STXBP3 TFPI TFPI2 THBS1 TIFAB TMX1 TNF TRAF3IP2 TREML1 TRPV5 TUBB1 TYRO3 UBASH3B VAMP8 VKORC1 VWF WFS1
WNK3 XBP1

GO term: regulation of body fluid levels
Any process that modulates the levels of body fluids.
Identifier: GO:0050878
Parent terms: is a regulation of biological quality
Child terms with annotated genes: body fluid secretion (20); hemostasis (65); regulation of urine volume (7); regulation of saliva secretion (7); multicellular organismal-level water homeostasis (12); regulation of mucus secretion (2); regulation of pancreatic juice secretion (4); regulation of hemostasis (43); regulation of lactation (14); regulation of renal water transport (1)
